BPTF (bromodomain PHD finger transcription factor)
Homo sapiens, ChEA3 tissue library, upper GI

Content: genes co-expressed with the factor in samples of this tissue

Co-expressed genes (300):
KCNG4, CSRNP2, RP11-350E12.5, RP11-481E4.1, SIRT4, LSM3P5, MTND2P18, RPS23P9, TRIM45, FRG1CP, MTND2P22, HNRNPA1P67, EXOC5, KDM4D, OGA, AKAP17A, CTAGE15, PNRC1, RNF39, ACY3, OXTR, CGNL1, DPP4, VAV1, GALNT4,
AC083873.4, RP5-827C21.1, DND1, DNAL4, MAPKAPK5, PRPS1, TMEM163, UMPS, LRP11, ATXN1, ARHGAP18, RBFOX1, KIAA1143, PRR23C, EXOG, CTAGE4, GOLT1B, ZSCAN2, PDIA4, SNX8, NBN, AC010287.1, RSBN1L, FAR2P3, RPL36AP26,
SSBP1, NUP155, PDS5B, MYLK3, RP11-369G6.2, TXNRD2, RPL17P22, AC141586.5, RP3-520B18.1, LGSN, LRRC37A2, LSM1, UPF3AP3, ADRA1A, RP4-778K6.1, PCDH17, GPR20, RP11-12A20.6, AC002310.17, ZFP42, PSMD12, RP11-542C16.2, STRN3, NFIB, CACNA1F,
RP11-159H3.1, PTK7, PCMTD2, SNX10, SSX1, RNF170, PGBD2, KRIT1, CRLF3, MOBP, PICK1, CNR2, SRRT, MEX3A, GRAMD1A, DACH1, LLPH, ECD, QTRT1, HSF2, AL645728.1, ZNF880, NACA2, GABRA4, STRADA,
AC007906.1, RNF187, LRIG2, PLAAT1, PPP1R3B, ZNF548, ANGEL2, HNRNPLL, ZNF101, ORMDL3, YY2, TMCO5B, CYTH2, BCAS3, DYNC2LI1, HIVEP1, RP11-29O13.1, SLC22A9, CCDC77, SNX15, VAX1, FYRD1, SULF1, BCLAF1, POSTN,
FBH1, LETMD1, TWSG1, IMPACT, CCND2, PCYT1B, CADM2, ST6GALNAC3, RSRP1, EIF5AL1, CYP21A1P, LIN7B, GDAP1L1, GOLGA5, PCDHB12, RP11-353H3.1, TEFM, RP11-167N24.3, GATAD2B, SEC24D, RP11-457M11.6, FNDC5, RPL23, ATP5F1AP10, TMX4,
PAFAH1B3, DOCK10, PLVAP, CD99, CLIC2, KIDINS220, CHRM2, MT-ND4L, CEP170, CD6, RP4-706A16.3, DDX39A, MTRNR2L12, SBNO1, NAALADL2, CAPN8, ENSA, DTX3L, ADGRB3, SS18, GNG2, RIF1, ZNF185, TRIP6, KAT6B,
SLC25A39P1, GRK2, PABPC3, TGOLN2, RP11-467L13.5, CHD7, RBM20, KMT2A, LURAP1L, ZNF781, TTC3, SERPING1, GAS1, ARRDC3, LYST, CD3G, OSR1, RORC, CEP350, RP11-564A8.4, ZIK1, ZNF207, HCK, VPS13B, ALCAM,
IFT80, NDN, ZMYND19, VPS13C, ISL2, NDUFB4P1, CACHD1, PCDH9, PHF3, MTND4LP5, RPA4, CDH2, C1GALT1, GCM2, NXT1P1, KANK3, ACTL6B, CLCN3P1, RPL9P31, PPP2R3A, COX18, RCBTB2, AC023491.2, CTD-3066C23.1, DST,
RB1CC1, RPS21, BUB3, MYL12BP2, TARM1, WEE1, GNAI2, PSMD5, FNDC3A, AC091492.2, MARCKS, TESK2, MTRNR2L8, FREM2, PDLIM7, NDUFA6, FAM133A, GALM, RP11-466H18.1, C12orf76, NREP, RPL23AP85, ZNF292, RPL14, TCF4,
PBX1, CNTN6, MTRNR2L6, NDST4, CHD2, RP11-417L14.1, RPL31P11, MKRN2, ADAMTS3, EEF1A1P36, NF1, ZRANB3, VCL, PRMT7, DDO, SPACA1, FSTL1, RP11-648L3.1, PDP2, RPL17P41, RP11-747I9.1, RP11-435I10.4, APOBEC3C, YIPF3, CATSPERQ,
SLC22A25, ETF1P2, TTC14, MPP3, LRRC14, SLC9A4, ATRX, PTMA, N4BP2, RNF146, MON2, SF3B1, RP11-1042B17.2, SLIRP-OT1, MLC1, SETD2, UBQLN3, VPS26A, PSPC1, SEM1, SMC4, MYLK, ARHGDIG, PAMR1, FNDC3B
